Cell type: Germinal center B cell, Peripheral blood
Species: Homo sapiens
Database: CellMarker 2.0
Cell Ontology: CL:0000844
Papers: Single-cell landscape of immunological responses in patients with COVID-19. Nature immunology 2020 (PMID 32788748)
Tissue: Peripheral blood
Condition: normal

Marker genes (2):
- MS4A1 (membrane spanning 4-domains A1): experiment (PMID 32788748)
- NEIL1 (nei like DNA glycosylase 1): experiment (PMID 32788748)
